# ROCK1 (Rho associated coiled-coil containing protein kinase 1)

Organism: Homo sapiens
Source: KEA3, PhosphoSitePlus 2021 library
Content: substrates from PhosphoSitePlus

Substrates (33):
- ADD1 (adducin 1)
- AQP2 (aquaporin 2)
- ARHGAP19 (Rho GTPase activating protein 19)
- ARHGAP24 (Rho GTPase activating protein 24)
- ARHGAP35 (Rho GTPase activating protein 35)
- DAPK3 (death associated protein kinase 3)
- DES (desmin)
- DPYSL2 (dihydropyrimidinase like 2)
- EZR (ezrin)
- FHOD1 (formin homology 2 domain containing 1)
- GFAP (glial fibrillary acidic protein)
- H3C1 (H3 clustered histone 1)
- KCNK3 (potassium two pore domain channel subfamily K member 3)
- LIMK1 (LIM domain kinase 1)
- LIMK2 (LIM domain kinase 2)
- MAPK8IP3 (mitogen-activated protein kinase 8 interacting protein 3)
- MARCKS (myristoylated alanine rich protein kinase C substrate)
- MSN (moesin)
- MYL12B (myosin light chain 12B)
- MYL9 (myosin light chain 9)
- PAWR (pro-apoptotic WT1 regulator)
- PFN1 (profilin 1)
- PPP1R12A (protein phosphatase 1 regulatory subunit 12A)
- PPP1R12B (protein phosphatase 1 regulatory subunit 12B)
- PRMT5 (protein arginine methyltransferase 5)
- PTEN (phosphatase and tensin homolog)
- PTK2 (protein tyrosine kinase 2)
- RDX (radixin)
- RND3 (Rho family GTPase 3)
- SCRIB (scribble planar cell polarity protein)
- SLC9A1 (solute carrier family 9 member A1)
- SOX9 (SRY-box transcription factor 9)
- VIM (vimentin)
